Organism: Mus musculus
Source: miEAA, miRTarBase mature

microRNAs (7):
- mmu-miR-297b-3p
- mmu-miR-329-3p
- mmu-miR-362-3p
- mmu-miR-466a-3p
- mmu-miR-466d-3p
- mmu-miR-466e-3p
- mmu-miR-467g

microRNA set: Adamts4
